# cell cycle progression variant

Organism: Caenorhabditis elegans
Source: WormBase phenotype annotations

Cells of the animals exhibit variations in the progression or exit from the biochemical and morphological processes that occur during successive replication or nuclear replication events from that observed for control animals.

Genes whose perturbation gives this phenotype (17):
- atl-1 (Serine/threonine-protein kinase ATR;non-specific serine/threonine protein kinase): (RNAi) WBPaper00005880; (RNAi) WBPaper00026962
- atm-1 (Serine/threonine-protein kinase ATM): (RNAi) WBPaper00026962; (RNAi) WBPaper00027740
- C25A1.16 (uncharacterized protein): (RNAi) WBPaper00027740
- ccnk-1 (Cyclin-like domain-containing protein): (RNAi) WBPaper00027740
- cdk-1 (Cyclin-dependent kinase 1): (RNAi) WBPaper00003554
- chk-1 (Serine/threonine-protein kinase chk-1): (RNAi) WBPaper00005880
- eel-1 (HECT-type E3 ubiquitin transferase): (RNAi) WBPaper00027740
- exos-3 (Exosome complex component RRP40): (RNAi) WBPaper00027740
- fath-1 (Fatty acid 2-hydroxylase): (RNAi) WBPaper00027740
- hrg-13 (Heme Responsive Gene): (RNAi) WBPaper00027740
- ina-1 (Integrin alpha ina-1): (RNAi) WBPaper00027740
- lem-2 (LEM protein 2): (RNAi) WBPaper00046424
- nobh-1 (RNA-binding protein NOB1): (RNAi) WBPaper00027740
- nola-3 (Putative H/ACA ribonucleoprotein complex subunit 3): (RNAi) WBPaper00027740
- pcyt-1 (Putative choline-phosphate cytidylyltransferase;choline-phosphate cytidylyltransferase): (RNAi) WBPaper00027740
- sex-1 (Steroid hormone receptor family member cnr14): (RNAi) WBPaper00027740
- sup-37 (C2H2-type domain-containing protein): (RNAi) WBPaper00027740

Further genes annotated to more specific terms (21):
ama-1, apn-1, C37A2.t1, cyd-1, cye-1, div-1, fcd-2, fzy-1, hus-1, let-92, lmn-1, mel-32, npp-19, paa-1, par-5, such-1, such-2, sys-1, Y66D12A.16, zen-4, ZK177.14

Identifier: WBPhenotype:0001995
Parent terms: is a cell cycle variant
Child terms with annotated genes: early exit cell cycle (1); cell cycle delayed (18); cell cycle arrest (5)
